# transcription factor tftc complex

Organism: Homo sapiens
Source: Harmonizome dataset GO Cellular Component Annotations 2015
Set type: cellular component

A protein complex that does not contain either a TATA-binding protein (TBP) or a TBP-like factor, but is composed of several TAFIIs and other proteins, including a histone acetyltransferase. This complex is able to nucleate transcription initiation by RNA polymerase II, can mediate transcriptional activation, and has histone acetyltransferase activity. (Gene Ontology, GO_0033276)

Genes (14):
- TAF2 (TATA-box binding protein associated factor 2)
- TAF6 (TATA-box binding protein associated factor 6)
- TAF10 (TATA-box binding protein associated factor 10)
- TAF9B (TATA-box binding protein associated factor 9b)
- KAT2A (lysine acetyltransferase 2A)
- TAF12 (TATA-box binding protein associated factor 12)
- TAF5 (TATA-box binding protein associated factor 5)
- TRRAP (transformation/transcription domain associated protein)
- TAF9 (TATA-box binding protein associated factor 9)
- TAF5L (TATA-box binding protein associated factor 5 like)
- TAF7 (TATA-box binding protein associated factor 7)
- TADA3 (transcriptional adaptor 3)
- SUPT3H (SPT3 homolog, SAGA and STAGA complex component)
- TAF4 (TATA-box binding protein associated factor 4)

Link: http://amigo.geneontology.org/amigo/term/GO:0033276
